GO term: contractile ring
Species: Bos taurus
Database: Gene Ontology annotations
Description: A cytoskeletal structure composed of filamentous protein that forms beneath the membrane of many cells or organelles, in the plane of cell or organelle division. Ring contraction is associated with centripetal growth of the membrane that divides the cytoplasm of the two daughter cells or organelles.
Identifier: GO:0070938
Parent terms: is a cellular anatomical structure
Child terms with annotated genes: actomyosin contractile ring (2)
Aspect: cellular component
Evidence codes: IBA biological aspect of ancestor; IDA direct assay; IEA electronic annotation; ISS sequence or structural similarity

Genes annotated directly (6):
- ALKBH4 (alkB homolog 4, lysine demethylase): is active in, IBA | located in, IEA
- AURKA (aurora kinase A): located in, IDA (part of oocyte) PMID:17687118; IEA
- AURKB (aurora kinase B): located in, IDA (part of oocyte; part of blastocyst) PMID:17687118; IEA
- BLOC1S6 (biogenesis of lysosomal organelles complex 1 subunit 6): is active in, IEA
- PDXP (pyridoxal phosphatase): colocalizes with, IEA; ISS
- UTRN (utrophin): colocalizes with, IEA

Genes annotated directly: located in, IEA (4):
DAG1, KIF20B, PRC1, AURKC

Further genes annotated to more specific terms (2):
- RTKN (rhotekin)
- MYH9 (myosin heavy chain 9)
